Gene list: SK-N-FI
Species: Homo sapiens
Database: Harmonizome dataset Klijn et al., Nat. Biotechnol., 2015 Cell Line Gene Expression Profiles
Description: Neuroblastoma cell line; derived in 1979 from a bone marrow metastasis from a 11 year old Caucasian male with poorly differentiated embryonal neuroblastoma. (BRENDA Tissue and Enzyme Source Ontology, BTO_0004218)
Set type: cell line
Association: gene-cell line associations by differential expression of gene across cell lines
Measurement: gene expression by RNA-seq

High expression (1577):
KLHL13, KCTD10, NKIRAS2, CHRNA3, KLF7, FAM222A, ARHGAP26, CEP44, ANK2, SMARCD1, TSTD2, TMOD1, EXOC4, TTBK2, KIF21A, RAPGEF4, CELF3, RIMS3, LOC100506504, MAPK8IP1, VPS33A, HSD11B1L, NGRN, DNAJC14, ENTPD3,
AARS2, AFF4, CLASP2, CHRNA5, FAM174A, LOC100508329, GABPB1-IT1, PLXNA2, FAM131A, RPAP1, SNX7, DNAAF4, LRRC49, SYT11, DIABLO, AKAP13, ANO6, NYAP1, EXTL2, PHOX2A, CSNK1G1, TMEM222, ASTN2, CALM2, LOC100507599,
CBARP, UNC5B, TP53BP1, TMEM237, LINC01521, STX2, DUSP4, GTPBP2, UBE2N, FNDC3A, ARL8A, ARVCF, IREB2, GFOD3P, ENTPD3-AS1, IKZF4, CPT1C, ZC3H10, VPS39, TSPAN18, BUB3, CD2BP2, TMEM151B, EPB41L5, PRSS12,
SHF, EAF1, TMEM169, KIAA1549, CYB561, PCDHB10, SCHIP1, RASGRF1, FAM131B, USP6, IQCJ-SCHIP1, DNAJC18, TFCP2, MUM1, CHFR, FBXO8, RAB35, LEPROTL1, MAOA, TMEM59L, NACAD, IRS2, MORF4L1, PIANP, MORN4,
AP1M1, ATXN2, BEGAIN, RPS6KA2, KIF5A, KCTD2, MAML3, TLN2, ZBTB39, SCG2, PAFAH1B1, PTPN9, CSRNP2, CDK5, LOC100653061, CELF6, CHRNB2, GAB2, ZFTA, EDC3, ARHGEF28, VASH1, RUNDC3A, TUBA1A, C9orf72,
TTL, TRIB2, DNAH6, STX1B, NBEA, BSN, AKAP6, MAPK11, KLHDC8B, FKBP1B, ZSCAN2, FAM219A, ARPP19, KCNAB1, SMA4, ZNF609, L3MBTL1, GCN1, MLLT11, YWHAEP1, GNAS, POMGNT2, MFAP1, ANKRD11, WDR48,
RNFT2, CD276, MAPK8IP2, SMUG1, RGS5, GNG3, ZNF780A, ZNF853, APC2, GOSR2, FRS3, PRPH, ANKS3, RNMT, CRACD, SYNGR3, CCAR2, C12orf76, UBA6-DT, GUSBP15, NCKAP5L, ZNF578, ATXN7L3, CCNDBP1, VPS33B,
DNAH10, ARL6, BBS10, EIF2B1, ZNF812P, STARD4, APBB3, ACTR1A, SMARCC2, PPP1R12B, CLIP3, GAL3ST3, RALGAPB, CERS5, DCTN1, BSCL2, C3orf18, SUDS3, SNX11, RNF20, KIF3A, SPINDOC, CRCP, KIF3B, BORCS5,
EML4, ATF4, MYL6B, RSPH9, SCAMP5, GCH1, PRDM4, FBXW8, ZNF571-AS1, HDGFL3, DPH2, KLHL28, ZNF320, JPH4, MFAP3, SYT2, MYG1, USP19, PLCE1, GRK3, GPC2, FAM32A, TIMM10B, ZSCAN12P1, PEX5,
DLG2, PLEKHA8P1, ING4, MTMR9, MAFG, HNRNPUL2-BSCL2, ZNF780B, PPM1E, COQ10A, ZSCAN29, SIN3A, OAZ2, ZNF35, PTPRN, MARS1, SARAF, YRDC, MAP3K12, DNM1L, PACC1, MMD, UBL7, SPPL3, FRMD3, CAMSAP1,
EFNB3, ESYT1, FBXW9, SLC35B4, YWHAE, SFSWAP, MPHOSPH8, CHD4, BOD1L1, SLC4A8, LOC643387, TVP23A, MATCAP1, PJA1, USP11, ARIH2, RPS6KC1, PRKCA, KATNAL1, GPATCH8, GRIK5, SMAD1, QDPR, LASP1NB, ANKRD53,
RAB2B, HARS1, TMEM220, TSC2, RAMAC, GNAO1, GATA2, ACE, TCAF1, PPP2R5B, MYEF2, ATAT1, SNIP1, ATG101, MNT, XPOT, AQP6, ARPIN-AP3S2, DCTN2, KIF3C, UBR1, DUSP8, CACNA2D2, SNURF, SNRPN,
ZFHX3, IK, RBM12, CSNK1D, TSG101, ZNF512, TMOD2, GGT7, TTC5, POLR3D, DCAF7, SNX1, GNB1, HECTD4, LURAP1L, DCAKD, TTC3P1, SYNJ2BP, BCDIN3D-AS1, G6PC3, ARID2, ERC1, DPYSL3, EYS, ASS1,
ZDHHC17, CROCCP3, ATP6V1G2, PLEKHA8, CAMK2A, MCF2L2, MPP2, C2CD2L, NRP2, GSK3A, RND2, ACTR6, FNDC5, DDC, SGTA, GPR137C, ZNF75A, UNC79, SLC60A2, GARNL3, MIEF1, PLEKHM3, CCDC25, ACVR1B, NECAP1,
INPP5K, GTF2F1, CASD1, TUBB2A, PDZD4, DQX1, SMARCAD1, PDCD11, CCDC137, LYSMD4, RNF41, ATF3, MUL1, GLIPR1L1, TRAPPC14, GPR162, KLF13, EML6, TTC8, ARID3B, AZIN1, CROCCP2, REEP2, BRSK1, CBX1,
DTX3, KDM5A, ETAA1, RTN2, YTHDC2, AP3S2, USP22, ARHGEF25, SLU7, JPH3, LRRC8B, ETF1, ZKSCAN2, ZNF815P, PPP1R26, CNNM2, SOCS7, MIR630, LRRC57, STOM, GPRASP3, VPS53, TUBB3, THOC5, RBBP9,
WNK1, ZNF235, EPB41L4A, SOAT2, ZNF213, BCORL1, ASB1, NAXD, GABPB1-AS1, TEX14, MTMR4, MCC, APH1B, BAZ2A, SLC35H1, FAM168B, CELF5, LRRC47, FBXL17, ZNF740, RGMB, RALY, MMP15, HMGA1P8, RABL2B,
C1QL4, DPP8, ABI2, CLCN6, SLC7A1, STAC2, TBCEL, CHMP1A, MACO1, STXBP5, FAM13B, LYPLA2, CFAP61, ZNF555, KDM6B, AGAP2, STMN3, FTSJ3, LOC390806, ATP7A, ZNF747, ACVR2B, LOC100507547, LTK, GDI1,
HACD3, ZNF155, DNAAF19, ZEB1, STAMBP, LOC145783, CALCOCO1, BIN1, PLEKHA6, MAP1B, USP5, SLC26A11, PNMA2, DCTN4, RAB11FIP2, CFAP20, MORN3, CDK9, PKD1, EML5, TMEM232, CARMIL3, ZDBF2, CFAP210, ZNF704,
DZANK1, PCDHB14, NRXN2, DND1, ASB6, LOC283887, DACT3, SCN8A, TMEM198, ZNF200, SLC29A4, WBP11, TUBB2B, ASIC1, PJA2, LRRC8C, KRABD2, TLE4, BSDC1, SCAND2P, CCDC40, YPEL1, SMAD9, CARS1, CLCN5,
RSPO1, SCAMP4, DMWD, UPB1, GPR19, LRRC27, C1QL1, SPEF1, ATXN7L3B, CLSTN3, EFNA5, ATP2A2, DAXX, DPYSL2, NFKBIE, MIR4737, TCF7L2, PAFAH1B2, C2orf81, ADAMTS13, RNF34, ZNF595, NAIP, ADAMTS7, CRADD,
RGP1, TTC28, DDX42, TIGD7, UBE2D4, PRKAB1, ZSWIM8, AKAP11, RAB11FIP4, UBFD1, TLCD3B, PLCD4, SCRN3, ZNF221, TMUB2, PRAF2, RAP1GAP2, PXYLP1, BRAP, AAGAB, DNAL1, MEIS3, ARHGEF7, UNC119B, BEND3P3,
LOC642236, FOXO3, RAPGEF5, L1CAM, DET1, LMBR1L, RGMB-AS1, BIVM, ATG13, IL11RA, RTF1, GPRASP2, TAOK1, LARP6, GRPEL2, COPS7A, TBP, EP400, ZFC3H1, GDAP1, EBF4, CBR4, ZFYVE27, SARS1, FAM171B,
THSD1P1, MLF2, KYAT1, LOC100506276, TANC2, RNF215, TMC2, CHRM4, STXBP5-AS1, ADCY6, KIF13B, UBXN1, MIR2277, HDAC9, ZNF197, MKRN1, SLC35E3, ZNF45, CLTC, RBFOX2, MOAP1, ZFP14, PRKCE, PACRGL, TMED10P1,
WDR73, SPRED2, ARF2P, NELFCD, GCGR, RIC8B, GPRASP1, EXOC7, HABP4, C1D, NISCH, ZNF696, TULP4, FSIP1, SPRING1, PPT2, WDR47, CDS2, PSME3IP1, NKIRAS1, ZNF233, KLC2, DELE1, KAT7, CASP9,
KCTD17, YAF2, DHX8, CIAPIN1, FLOT2, RBM15B, KIAA1958, GPT2, ARF3, BBS4, CIAO1, SLAIN2, NDFIP1, MAPT, FEM1B, CACNB3, SDAD1, MTCL3, ENKD1, RHBDL3, KCND1, MSMP, NAALAD2, TRIM36, MTMR6,
MCF2L, MAP1S, EXD2, KMT2D, ZNF81, NAT9, GOLGA3, HNRNPA0, WDR25, WDR35, CHMP5, PARG, DNAJB5, PGBD1, ARMCX5-GPRASP2, ADAM22, HSDL2-AS1, POMGNT1, JUND, MTX3, UBE3A, VGF, FXR2, NFE2L1, IRGQ,
OSCP1, ATAD1, TTLL1, ZYX, LUZP6, MTPN, TSPYL4, TRMT6, SAP30L, TMEM198B, DRC3, RUFY3, ZNF791, ZNF284, PARP6, DHX40, MID1IP1, C16orf46, COLQ, LOC100130172, SPTBN4, ST6GAL1, LOC100294033, PLCB1, BAG6,
IQCH, PTPN11, ULK4, NDRG4, BRD3OS, PRKAR2B, SEMA4F, SNU13, ZDHHC21, CELA2B, MTMR14, PCBP2, MRPL10, MEX3B, DOK4, MCRS1, DNMT3A, C12orf43, SLC8A2, AMOTL1, TCEA2, PSD, RNPS1, CHAC1, DRC1,
SYN1, SOCS2, LOC100129215, RNY5, ZNF333, PTPDC1, EEF2, SNRNP200, TMEM51-AS1, GRIN3A, PIP4K2B, IFT70B, DNAH7, HERC2, NUB1, DOCK4, SLC26A10P, GPS1, TRIM37, KIF1B, DCAF13P3, ELL2, C22orf46P, CCDC136, SUGT1P3,
CHST14, MFSD6, SRRM3, KLRG1, CORO2A, CDKN1B, C15orf40, H19, ATL1, TLL2, ANKRD13B, APLP1, CRIPAK, RAP2A, SSBP2, DRC2, METTL2A, EMC4, FER1L5, ARHGDIA, WBP2, IL17RD, RHEBL1, DOLPP1, MDK,
NCDN, CALM1, BCOR, AREL1, HCG18, CSNK1E, TTLL7, ARMH3, AAR2, DDX5, CDR2L, PANX1, EXOC1, POLR3A, LOC100272217, TMEM151A, TECTA, SHISA5, UNC13A, ZNF513, CASP3, CIB2, SNRK, NAPB, TRAM2-AS1,
STARD4-AS1, FRG1BP, ZFHX2, SERINC1, FBXW2, DDA1, ZSWIM4, RAB3A, BCDIN3D, PRR3, DVL3, RALGDS, DUSP16, ZNF778, TCF4, MOB2, FBXL16, BTBD1, SLC39A9, PCSK4, MXRA7, C1orf21, CAMK2N2, CRNKL1, ZSWIM8-AS1,
TRAPPC1, ZFP41, KIF9-AS1, MAP1A, POGLUT2, SCG5, ZNF384, TMEM121B, RPH3AL, PRRC2B, RSL24D1, LOC100506679, CCT2, SAMD14, PRPF40B, KNOP1, IFT81, GPR62, ZNF620, UBN2, SH2B1, DCUN1D2, TUSC2, MYO9A, TMTC2,
MBTD1, VMA12, ETV1, DLG4, FAXC, KSR1, ZNF77, C1orf52, DHPS, SORD, KCNMB4, HDAC5, RFNG, ATP8A1, MVB12B, JAM3, HEATR6, UBE2B, KCNIP4, TRIM44, PRRT2, IFFO1, DCHS1, GNL1, USP8,
SCRN2, DYNLL2, CPEB4, MAP2K6, PPP4C, BRD10, MTNAP1, RNF14, MDH1B, GPR107, TAF7, KIF9, GNAZ, PGAM5, NELFE, SCAPER, SRGAP3, RAB6B, MARCHF8, LINC00294, QRICH2, RGS11, FRS2, XPNPEP1, ENO2,
ZSWIM6, NICN1, TUBA1B, PMP22, DNAJC6, WDR19, SEZ6L2, TERF2IP, MCRIP1, MVB12A, B4GALNT1, EID1, LINC00641, R3HDM2, VPS16, VAMP2, ZKSCAN5, CCDC92, NOTCH4, MAST1, FERMT2, NPRL2, SART3, TLK2, SKIDA1,
HCN3, LEO1, DRC12, ZNF599, EFHC1, YKT6, SETX, UBL7-DT, FGD5-AS1, FBXO45, TSPAN9, C12orf57, ARMC2, KALRN, ITFG2, DRP2, CEND1, TOX4, NRAS, MINDY3, COG1, SMIM45, ZC2HC1A, MAPDA, PCBD2,
PITPNA, STMN1, ARIH1, SARM1, NKAIN1, SAMD8, RNGTT, GDAP2, ALG10B, SH2D3C, SOS2, SH3GLB1, TTF1, SEC61A2, ARRDC3-AS1, ROBO3, G3BP2, LINC00674, ANKDD1A, IPO5P1, MARF1, MAP1LC3A, HMG20A, ITPR2, MANEAL,
ACOT7, RRP12, ERCC3, BRD3, ZNF26, TMEM88, TSNAXIP1, ACRV1, FBXL9P, ZMYND10, SLC71A2, SPEG, PCBP4, THAP10, CD9, DHRS4L1, LRRC73, MAP3K10, TECPR1, DYRK1B, FAM184A, RARS2, WDR82, ZC3H13, GNAI3,
INTU, MRPS23, ZNF875, WBP11P1, HACE1, LZTFL1, NATD1, GDF9, FYN, APBB1, KIAA1614, ODAD4, PKD2L2, TCP11L1, DLL3, KCTD20, ASL, RERE, RBMXL1, MGAT5B, MARCHF9, LOC100506551, TRIM62, KCTD7, CLCN3,
SLC25A14, ZFAND3, SYP, NBPF15, PBX3, PPT2-EGFL8, INTS1, PAIP2, C5orf24, PTENP1, BCL7A, SETD4, FAM86B3P, FMN1, ADCY10P1, TCTN2, NREP, ADD1, SMARCC1, FAM241B, NLGN2, NEMP1, SCAMP1-AS1, CHD6, VCF1,
CLASP1, CREB5, PLCD1, CYTH2, SNHG11, MYO1B, LOC400099, PIK3R1, B3GAT3, BCAT1, MIR4453, NPPA-AS1, ARB2A, FBXO38, DCTN5, EXTL3, PTPN21, GATA3, MAN1A1, NMT1, MX2, MIR4453HG, SMG7-AS1, ZNF646, MAPK8IP3,
ZNF212, TMEM184C, HEATR5A, LZTS3, SNORA71E, PFKM, KRABD3, WDR11, MTMR7, ZFP69B, DDX49, HDGFL2, DNALI1, SMCO4, GOLM2, CSNK1G3, TM2D3, UBE2G2, BNIP2, TMEFF1, RNF10, PHC1, MAPK1IP1L, STRAP, STAR,
SPAG9, BAHD1, QNG1, FAM227A, STRIP1, MIR9-3HG, AP4E1, LOC100130950, ITGA7, NCBP2, DPM2, SLC12A5, LYSMD2, PSD3, PIGA, RAD51-AS1, LOC100134091, MTFR1L, RTN4, RTBDN, BRSK2, TMEM231, SV2A, TIMM23B, TEKT4P2,
SF3B2, GSK3B, CCNT1, DNAAF9, MGARP, FGD4, FSD1L, SEC24C, NIPA1, PPM1G, SEC63, DNAAF1, CCNJL, CLCN4, SCAF1, LINC00663, SLC25A46, IRAG1, HERC1, M6PR, ZMIZ1, PCM1, RALGPS1, SLC24A5, TOR1A,
COLEC11, SURF6, PTCH2, PDE4B, CKMT2, CHN1, LOC286367, LARS1, CNKSR3, CASC2, SPG11, MEGF8, FEM1A, NUDCD3, SLC71A3P, PHB2, LINC01963, COG8, MED19, CYTH1, HIC2, MYH3, MIR4723, PDE6D, NAT14,
TAS1R3, DCUN1D4, ZKSCAN8P1, TMEM101, MMP24, CYB5R4, TAS2R19, ZNF10, ITGA6, CERK, PDE6B, ZNF407-AS1, YWHAG, FYRD1, ZNF562, PPP1R13B, INSRR, NECAP2, HNRNPA1L2, KCNK7, LIN7B, LDAH, HSP90AB1, LRGUK, ZNF611,
MAPK6, ENTPD4, FAM171A2, PARGP1, GALNT11, CAMTA1, DCP2, MIR3655, MARVELD1, LOC100293044, NCOA7, TMEM145, CLIC4, CEP162, SYNGR1, KMT2A, C20orf144, HMGN4, ZNF629, ZNF19, VAPB, EFTUD2, GARRE1, H1-10, DLGAP3,
ZMYM2, SPECC1L, USP12, EPB41L1, TVP23C-CDRT4, PGS1, TSSK2, TBKBP1, ZNF558, SBK1, ANGPT2, SLC9D1, FLJ44635, FLJ22184, PUM1, ZNF738, ATG10, ZNF833P, SUPT16H, CIAO2B, COG5, FBXL2, AMMECR1L, DUSP19, MLLT10,
LOC100289097, LOC100287944, ZNF764, LOC100128416, MICALL1, PARP3, SMG6, SAP130, ASNS, FAM219B, PIP5KL1, SCRN1, SENP5, PHF13, SS18L1, KRAS, JAZF1, FLJ37201, GNAQ, BSX, PIPOX, CDRT4, ICA1L, APBA1, ZFP30,
ZNF621, ADAT1, KIF7, TTLL9, SESN3, ZNF112, CBL, GGA1, UGGT2, WDR88, DDX18, ARL4D, KAT6B, EGLN3, CLPB, DDR2, AZIN2, FBXL20, BOLA2, CHRNB1, SPRN, SPATA2L, ULK1, PTBP2, B3GNT1,
TBC1D9, OGA, SETD5, EFNA2, NR2C1, IARS1, UCK1, CDC34, CRK, TNKS, TPGS1, CRTC3, CCSAP, LRRC74BNL, HSPA12B, SRSF9, EHMT2, GPSM1, NAA60, CLIP2, RBSN, RPS6KL1, MAP4, GPR161, MIR1915HG,
MAP2, MINDY2, STK4, H1-10-AS1, FBXO10, UBLCP1, ATP6V0A2, ZNF767P, SUGP1, STARD9, CCDC121, RNF122, GDF1, CERS1, PCDHB9, KPNB1, CILP2, UVSSA, MYH15, SANBR, MYO5A, RAD54L2, CEP120, RB1, TNRC6C,
KHDRBS3, MAP1LC3B, CDC16, DDAH2, SENP1, ACBD5, ARNT2, STIMATE, ANKRD46, SPTAN1, LOC283788, LOC100506990, LANCL1, MON2, DMAC2, ATE1, HID1, ARL3, PER1, TRIP4, TMEM170B, ARL10, SNAPC3, EFR3B, USP35,
PBRM1, PPHLN1, CCNY, DNAJC9-AS1, FABP6, CAVIN4, RNF208, GABARAP, DCDC2B, GMPR2, ERP29, PFDN6, SBNO1, RC3H2, C6orf89, ZNF48, ZNF177, MEX3A, PLEKHA3, TSPAN31, IRAK1BP1, IFT38, CEP290, CNIH2, SLC7A2,
SELENOS, TRAFD1, SPRED3, PRICKLE1, UBE3B, GPALPP1, ZNF487, MAPRE2, GREB1L, CRLF1, C20orf204, WASF1, SBF1, TIGD3, VPS18, STOML1, SEC11A, FAN1, EOLA1-DT, KIF2A, AOPEP, DIS3L2, SUPT20H, SLC71A1, MSANTD3-TMEFF1,
ZSWIM7, RUNDC3B, SKOR1, ZNF702P, RFTN1, SECISBP2L, TMEM81, PRKAG1, RTL6, NAB2, ETV5, DUOX1, PCLO, BBS9, GNMT, CNOT2, WDFY2, IDS, IFT70A, CCDC30, NCS1, EXOC3L1, TOB1-AS1, DDX21, TRIM35,
P2RX6, PPIL2, TMEM87A, CATSPERQ, MAPK7, DOCK3, TAS2R68P, MSI1, FARP1, NIPSNAP1, ADAM1A, SUPT4H1, NRCAM, UBXN2B, IFT140, SUPT7L, TCEANC2, LPIN1, ENO3, PRSS27, LHFPL2, VANGL2, EPN2, TOP3A, LDB3,
MAPK8, C16orf86, MIR4658, PCOLCE, RFX3, TMEM185A, MAP2K4, SCYL2, AVIL, ADPRS, HCN2, SNX15, UMAD1, NSMCE3, CRHR1, CFAP36, ITGA1, DMPK, CHST5, KLHDC3, PHTF1, SEPTIN4, ALS2, FRY, PKD1P1,
CDC42EP3, RSAD1, TRAPPC10, KCNN1, ACTR8, TMEM150C, INPP5F, NKAPD1, LOC100506562, GRIN2C, TMEM234, SLC38A12, HSP90AB2P, PHGDH, TMEM115, ZNF223, UBXN7, KCNH2, PCDHB13, LYSMD1, ICA1, MKS1, MIAT, ATP1A3, RHOBTB1,
KCNH4, PRR12, TLCD5, LINC00938, CDC42EP4, CTXN1, MED4, SMC5-DT, PCOLCE-AS1, GTF2A2, NYNRIN, VEZT, SNAPC2, MICAL1, FAM13A, TOMM70, TRAF3IP2-AS1, GRB2, MYO1H, HERC2P9, MBD5, ADSL, SYMPK, MED13, NUMA1,
TRIM46, GRK4, BACH2, STXBP1, NAA35, MEN1, MACROH2A2, RBM6, LOC732360, CCDC71, DAZAP2, STRN4, SLC31A1, NIPSNAP3B, STXBP5L, ARPIN, TWNK, TDG, XPR1, MTHFR, SGSM2, MEIS1, TM9SF2, CCND1, HMBOX1,
H3-3B, NHLH1

Low expression (59):
TIFA, FH, COA6, EXOC8, YIPF2, SGK3, SYDE2, CANX, ZDHHC23, NPM1, RBM34, DESI2, APRG1, RREB1, S100A1, MAPK9, RUFY1, TBC1D9B, MTR, PLEKHF2, HIGD2A, DDX41, SPRTN, REP15, ELK4,
MAP3K5, RDH10, SNX5, NHSL1, TMEM123, TPRA1, LOC100129104, B3GALNT2, ADSS2, PHC3, EPHB4, TNFAIP3, NEK6, CTSC, SLC10A5, VDR, BCL3, TBCE, NT5C1B, MAML1, SNORD12C, SNORD12B, PPA2, RAB20, PFKFB3,
FARSB, H3C2, AIMP1, PITRM1, KRI1, RAP2B, MRNIP, SIVA1, DGKE
